Organism: Canis lupus familiaris
Source: Gene Ontology annotations
Aspect: cellular component
Evidence codes: IEA electronic annotation

Genes annotated directly: located in, IEA (12):
- ABHD12 (abhydrolase domain containing 12, lysophospholipase)
- ABHD13 (abhydrolase domain containing 13)
- CDKL5 (cyclin dependent kinase like 5)
- KIF17 (kinesin family member 17)
- KIF3B (kinesin family member 3B)
- KIF5B (kinesin family member 5B)
- KIFAP3 (kinesin associated protein 3)
- LRRK2 (leucine rich repeat kinase 2)
- RAB17 (RAB17, member RAS oncogene family)
- STAU1 (staufen double-stranded RNA binding protein 1)
- STAU2 (staufen double-stranded RNA binding protein 2)
- UHMK1 (U2AF homology motif kinase 1)

GO term: dendrite cytoplasm
All of the contents of a dendrite, excluding the surrounding plasma membrane.
Identifier: GO:0032839
Synonyms: dendritic cytoplasm
Parent terms: is a neuron projection cytoplasm; part of dendrite
